# bacterial-type flagellum assembly

Organism: Pseudomonas aeruginosa PAO1
Source: Gene Ontology annotations
Aspect: biological process
Evidence codes: IBA biological aspect of ancestor; IEA electronic annotation; IMP mutant phenotype

The assembly of a bacterial-type flagellum, a motor complex composed of an extracellular helical protein filament coupled to a rotary motor embedded in the cell envelope which functions in cell motility.

Genes annotated directly (5):
- flhA (flagellar biosynthesis protein FlhA): involved in, IEA; IBA
- fliQ (flagellar biosynthesis protein FliQ): involved in, IEA; IBA
- flgK (flagellar hook-associated protein FlgK): involved in, IEA; IBA
- waaL (O-antigen ligase WaaL): involved in, IMP PMID:15838026
- amrZ (alginate and motility regulator Z): involved in, IMP PMID:16952938

Genes annotated directly: involved in, IBA (4):
- fliE (flagellar hook-basal body complex protein FliE)
- fliP (flagellar biosynthesis protein FliP)
- PA1692 (translocation protein in type III secretion)
- pscR (type III secretion system protein)

Genes annotated directly: involved in, IEA (7):
flgJ, flhB, fliI, fliR, PA1095, PA3350, PA3352

Identifier: GO:0044780
Synonyms: bacterial flagellum assembly
Parent terms: is a cell projection assembly; is a bacterial-type flagellum organization; is a membraneless organelle assembly
